Organism: Drosophila melanogaster
Source: Alliance of Genome Resources curated wild-type expression

Genes expressed here (1):
- fru (fruitless): (adult stage, immunohistochemistry) PMID:24440391; (adult stage, in situ reporter) PMID:20832311

Structure: adult fruitless aDT-g neuron
Adult fruitless neuron with its soma ventral to the antennal lobe (Yu et al., 2010). It innervates the ipsilateral antennal mechanosensory and motor center (AMMC) zone A and projects to the posterior lateral protocerebrum (Yu et al., 2010; Vaughan et al., 2014). It develops from the BAmv2 (PSa1) neuroblast (Ito et al., 2013). There are approximately 22 of these cells per hemisphere (Cachero et al., 2010).
Identifier: FBbt:00110427
Synonyms: adult fruitless aDT5 neuron; AMMC projection neuron 5; aPN5 neuron; fru-aDT-g
Parent terms: is a supraesophageal ganglion neuron; is a fruitless expressing neuron; is a adult PSa1 lineage neuron; is a antennal mechanosensory and motor center A projection neuron
